# asparagine metabolic process (GO:0006528)

Organism: Caenorhabditis elegans
Source: WormEnrichr library GO Biological Process AutoRIF
Set type: genes linked to the term through PubMed papers that mention both

Genes (23):
nhr-67, sir-2.1, mut-16, puf-9, bli-4, crt-1, alfa-1, xol-1, daf-16, txl-1, rrf-1, odr-10, amt-4, srf-3, goa-1, abu-11, asp-19, cnx-1, ltah-1.1, let-23, gln-3, let-60, png-1
